ERCC8
Homo sapiens, miEAA, miRTarBase mature

microRNAs (23):
- hsa-miR-1261
- hsa-miR-144-3p
- hsa-miR-186-5p
- hsa-miR-2276-3p
- hsa-miR-26b-5p
- hsa-miR-3133
- hsa-miR-3688-3p
- hsa-miR-380-5p
- hsa-miR-4645-3p
- hsa-miR-4653-3p
- hsa-miR-4772-3p
- hsa-miR-4789-5p
- hsa-miR-4790-3p
- hsa-miR-4802-5p
- hsa-miR-521
- hsa-miR-544a
- hsa-miR-563
- hsa-miR-6077
- hsa-miR-6514-5p
- hsa-miR-6738-3p
- hsa-miR-7-5p
- hsa-miR-758-5p
- hsa-miR-7852-3p
